Transcription factor: ZNF140 (zinc finger protein 140)
Species: Homo sapiens
Database: ChEA3 tissue library, hematopoietic
Content: genes co-expressed with the factor in samples of this tissue

Co-expressed genes (300):
CTD-2347I17.1, TRAV37, RP11-407N8.4, RP11-87N3.6, RP11-267M23.7, PRSS29P, SPIN2A, VMP1, GOLGA2P2Y, KIFBP, RP11-449J3.3, GNA14, ARSG, RP5-945F2.1, CDRT4, LGI4, KIT, NOXRED1, EGR2, BBS2, AP000435.3, CATSPER1, AK3P3, SNX27, CCDC62,
CEP162, ZNF100, STAU2, SLC10A1, WFDC2, AC243734.1, OR10A6, RP11-402G3.3, NEDD9, RP11-667K14.8, SLC18A2, LETM2, RP11-216N14.10, RPS15AP24, GCSAML, HPGD, ICE2P1, UBE2H, LRRC37A4P, UBE3B, RP11-267N12.2, HEY1, HOOK1, VCPIP1, IFT81,
RP13-644M16.4, THAP12P2, ZNF680, LRP4, WNT2B, CFAP70, USP45, IRX4, RP11-343C2.9, SPAG1, AGGF1P10, TRIM45, CLEC4C, RP5-994D16.12, TTPAL, SRSF11, SAT1, BACE2, PLD1, AC254952.1, SLF2, ZNF461, CDC37P1, RTN1, AC011998.4,
ATP6V0A2, HS2ST1, CTD-2542C24.14, NBPF11, CTB-152G17.5, CTD-2562G15.2, CTD-3138B18.4, TEN1-CDK3, RGPD5, IGHD2-15, PDZK1P1, CRYZL1, NIPSNAP2, ZNF704, DMBX1, RP11-79L9.2, POF1B, CDPF1, ANKRD18CP, SRGAP1, RAB42P1, SLC4A8, NSL1, AL133244.1, H1-12P,
RAB28P5, MRPS31P5, RP11-632K21.3, REM1, EIF4EBP1P1, RP11-127H13.1, RPSAP69, ELOVL7, SEPTIN7P6, C1orf105, RP11-775J23.2, RGPD6, UBE2V2P2, SLCO3A1, RP11-745O10.4, PTBP2, SBNO1, CLK1, CFI, GPN1, NEBL, RPEP6, OR1D4, RNF111, RP11-46I8.4,
OR1D5, IL1RAPL1, KLHL27, ARIH1, DAPK2, RP11-109N23.5, RPL17P40, NME8, AP000445.1, PDE4D, RP11-561B11.2, PPP2R3A, HOXA4, ALOX12P2, PHACTR2, KRT18P26, CENPL, MKRN9P, MB21D2, PNMA8B, DOCK10, FUNDC1, RP11-111M22.2, TNKS2, ZNF616,
RP5-1170D6.1, POPDC1, TLL1, TM2D1, NAMPT, SLC24A3, AKR1D1, IGSF1, CFAP65, SPATA6L, ABCC5, PIGR, SELE, TENT5A, PRELP, ERO1A, EIF4ENIF1, CNKSR3, RP11-613H2.1, ANKEF1, OR2T33, PPP1CB, NLGN4Y, MACROD2, RGS22,
ZFP42, LRRC74B, CTC-308K20.4, RP11-382D8.5, CCZ1B, RBM39, CIP2A, LRCH3, SPIN1, USP51, ZEB2, TUBA5P, RP11-1277A3.2, ZNF121, CACFD1, RP3-393P12.1, KLK11, PDZD9, TAT, IL17RD, MIDEAS, CD109, BMP7, RP11-318G8.1, MAS1,
ZFYVE1, TFIP11, CTD-2311M21.2, RPL35AP32, LGALS4, GOSR1, WNT9A, BX255923.2, DOK6, CFAP300, TBC1D14, RP11-234A1.1, PRPF3, HMGB1P17, SUMO4, CFAP221, CDKAL1, SLC6A4, LDHAL6CP, ZBTB7C, CAPN14, STMND1, ENPP3, OCLM, FSAF1,
TULP4, EDA, PRKAB2, CCDC38, DACT3, SPPL2A, RNF128, DPY19L1P2, CTC-543D15.1, ADAMTS7P4, ACBD7, CFTR, SLC32A1, KCNJ12, RP11-544M22.13, RP11-261B23.2, TRPC6P1, DOCK8-AS1, MUC15, ARHGAP8, EML1, C9orf72, RPLP0P2, SHCBP1, CLCN2,
ZNF716, ANXA4, RND1, RERG, RP11-374M1.10, LMO4, KRT13, DSE, B3GALNT2, HNRNPA1P66, DACH1, CA5A, NDUFAF4P1, ZBTB44, RP11-139F4.2, RP4-736I12.1, OPHN1, ATG12, RP11-231P20.2, PPP1R14BP2, RP11-617J18.1, ANKRD18DP, NUGGC, IGHVIII-67-4, SH3BGR,
PARP2, XX-CR54.1, PCDHA10, MRPL49P1, HMGB1P23, TRMT61B, SLC16A10, ELFN1, ABRAXAS1, AK9, AC090286.2, MAPT, DNAJC22, EPHA1, B3GNT6, RP11-483G21.3, FARSB, RP11-229P13.2, CCDC162P, PRKACB, ULK4P1, CCDC198, C4orf36, YWHAQP5, SLC19A4P
